Set: Neonatal Alloimmune Thrombocytopenia
Species: Homo sapiens
Database: Enrichr library DisGeNET
Set type: genes associated with a disease
Resource: https://www.disgenet.org

Genes (22):
- ABO (ABO, alpha 1-3-N-acetylgalactosaminyltransferase and alpha 1-3-galactosyltransferase)
- CACNB2 (calcium voltage-gated channel auxiliary subunit beta 2)
- CACNB3 (calcium voltage-gated channel auxiliary subunit beta 3)
- CD109 (CD109 molecule)
- CD36 (CD36 molecule (CD36 blood group))
- GP1BA (glycoprotein Ib platelet subunit alpha)
- GP1BB (glycoprotein Ib platelet subunit beta)
- GP9 (glycoprotein IX platelet)
- HLA-DRB3 (major histocompatibility complex, class II, DR beta 3)
- HLA-DRB4 (major histocompatibility complex, class II, DR beta 4)
- HPSE (heparanase)
- ITGA2 (integrin subunit alpha 2)
- ITGA2B (integrin subunit alpha 2b)
- ITGB3 (integrin subunit beta 3)
- MMRN1 (multimerin 1)
- PGAP3 (post-GPI attachment to proteins phospholipase 3)
- PLA2G1B (phospholipase A2 group IB)
- PLA2G2A (phospholipase A2 group IIA)
- PLA2G6 (phospholipase A2 group VI)
- POU2F3 (POU class 2 homeobox 3)
- PRB2 (proline rich protein BstNI subfamily 2)
- RICTOR (RPTOR independent companion of MTOR complex 2)
